congenital generalized lipodystrophy
Xenopus tropicalis, Alliance of Genome Resources disease annotations

A lipodystrophy that is characterized by extreme scarcity of subcutaneous fat, muscular hypertrophy, fatty liver, hypertriglyceremia and metabolic complications including insulin resistance.

Identifier: DOID:0050585
Synonyms: Berardinelli Seip congenital lipodystrophy; Berardinelli Seip syndrome; Berardinelli syndrome; Brunzell syndrome; Brunzell syndrome (with bone cysts); congenital generalized lipodystrophies
Parent terms: is a autosomal recessive disease; is a physical disorder; is a complete generalized lipodystrophy
Child terms with annotated genes: congenital generalized lipodystrophy type 1 (1); congenital generalized lipodystrophy type 2 (3); congenital generalized lipodystrophy type 3 (1); congenital generalized lipodystrophy type 4 (1)
Evidence codes: IEA electronic annotation

Associated genes (2):
- bscl2 (Berardinelli-Seip congenital lipodystrophy 2 (seipin)): implicated via orthology, IEA based on Seipin (Dme)
- pcyt1a (phosphate cytidylyltransferase 1A, choline): implicated via orthology, IEA based on PCYT1A (Hsa)

Further genes annotated to more specific terms (5):
agpat2, cav1, cavin1, pparg, srebf1
